Organism: Rattus norvegicus
Source: miEAA, miRBase Chromosomes precursor

microRNAs (73):
rno-mir-1188, rno-mir-1193, rno-mir-1247, rno-mir-127, rno-mir-134, rno-mir-136, rno-mir-153, rno-mir-154, rno-mir-1843a, rno-mir-203a, rno-mir-203b, rno-mir-299a, rno-mir-299b, rno-mir-300, rno-mir-3068, rno-mir-3072, rno-mir-3084a-2, rno-mir-3084a-4, rno-mir-323, rno-mir-329, rno-mir-337, rno-mir-341, rno-mir-342, rno-mir-345, rno-mir-3543-1,
rno-mir-3543-2, rno-mir-3544, rno-mir-3558, rno-mir-3576, rno-mir-3578, rno-mir-3579, rno-mir-3592, rno-mir-3593, rno-mir-3595, rno-mir-369, rno-mir-370, rno-mir-376a, rno-mir-376b, rno-mir-376c, rno-mir-377, rno-mir-379, rno-mir-380, rno-mir-381, rno-mir-382, rno-mir-409a, rno-mir-409b, rno-mir-410, rno-mir-411, rno-mir-412, rno-mir-431,
rno-mir-433, rno-mir-434-1, rno-mir-434-2, rno-mir-485, rno-mir-487b, rno-mir-493, rno-mir-494, rno-mir-495, rno-mir-496, rno-mir-539, rno-mir-540, rno-mir-541, rno-mir-543, rno-mir-544, rno-mir-6331, rno-mir-665, rno-mir-666, rno-mir-667, rno-mir-668, rno-mir-673, rno-mir-679, rno-mir-758, rno-mir-770

microRNA set: Chromosome 6
